Organism: Mus musculus
Source: Gene Ontology annotations
Aspect: biological process
Evidence codes: IDA direct assay; IEA electronic annotation; ISO sequence orthology

Genes annotated directly (1):
- Chrna7 (cholinergic receptor, nicotinic, alpha polypeptide 7): involved in, IDA PMID:17898229; ISO; IEA

Further genes annotated to more specific terms (1):
Shank1

GO term: sensory processing
Any neural process required for an organism to sense and interpret the dimensions of a sensory experience: modality, location, intensity and affect.
Identifier: GO:0050893
Parent terms: is a cognition; part of sensory perception
Child terms with annotated genes: determination of affect (1)
